Organism: Homo sapiens
Source: Harmonizome dataset DisGeNET Gene-Disease Associations
Set type: disease
Association: gene-disease associations curated from genetic association studies
Measurement: genetic association by data aggregation from genome-wide association and other genetic association studies

Genes (32):
FIBP, SETD2, EZH2, EML1, GPC4, DNMT3A, NPPC, PIK3CB, CHD8, NSD3, RNF135, GPC3, TIMP1, IGF2, PIK3CG, PTEN, PDGFRB, GPC5, DICER1, PIK3CA, NPR2, NFIX, FGFR3, KMT5B, EED,
CDKN1C, RNF125, NF1, PIK3CD, NSD1, H1-4, TCF20

Gene list: Overgrowth Syndrome
Link: https://www.disgenet.org/browser/0/1/0/C2986703
